Compound: ursodiol
Species: Homo sapiens
Database: DSigDB
Evidence: ChEMBL activity

Targets (1):
- NR3C1 (nuclear receptor subfamily 3 group C member 1)
